Organism: Homo sapiens
Source: Harmonizome dataset GO Molecular Function Annotations 2015
Set type: molecular function

Genes (7):
GGA2, TAMALIN, GGA3, RAB11FIP4, RAB11FIP3, ADCYAP1R1, SORL1

Gene set: adp-ribosylation factor binding
Interacting selectively and non-covalently with ARF, ADP-ribosylation factor, a small monomeric cytosolic GTPase that, when bound to GTP, binds to the membranes of cells. (Gene Ontology, GO_0030306)
Link: http://amigo.geneontology.org/amigo/term/GO:0030306
